Term: multiple acyl-CoA dehydrogenase deficiency
Species: Homo sapiens
Database: DISEASES (Jensen lab), knowledge channel; confidence from 1 to 5
Description: An inherited metabolic disorder characterized by the body's inability to break down proteins and fats to produce energy. It is a disorder of fatty acid, amino acid, and choline metabolism and has an autosomal recessive inheritance pattern. It has material basis in mutations in the ETFA, ETFB and ETFDH genes. It presents three clinical phenotypes: a neonatal-onset form with congenital anomalies (type I), a neonatal-onset form without congenital anomalies (type II), and a late-onset form (type III). The neonatal-onset forms are usually fatal.
Identifier: DOID:0060358
Synonyms: Electron Transfer Flavoprotein Deficiency; electron transfer flavoprotein ubiquinone oxidoreductase deficiency; ETHYLMALONIC-ADIPICACIDURIA; Ethylmalonic Adipic Aciduria; Ethylmalonic-Adipic Acidurias; MADD
Parent terms: is a mitochondrial metabolism disease; is a amino acid metabolic disorder

Genes annotated directly: confidence 5, MedlinePlus (4):
AMPD1, ETFA, ETFB, ETFDH
